microRNA set: regulation of RNA splicing
Species: Homo sapiens
Database: miEAA, miRPathDB GO Biological process mature

microRNAs (35):
hsa-miR-1-3p hsa-miR-10b-5p hsa-miR-1260b hsa-miR-1296-5p hsa-miR-144-3p hsa-miR-186-5p hsa-miR-19a-3p hsa-miR-19b-3p hsa-miR-21-5p hsa-miR-218-5p hsa-miR-30a-3p hsa-miR-30c-5p hsa-miR-324-3p hsa-miR-324-5p hsa-miR-378a-3p hsa-miR-378b hsa-miR-378c hsa-miR-378d hsa-miR-378e hsa-miR-378f hsa-miR-378h hsa-miR-378i hsa-miR-422a hsa-miR-4693-5p hsa-miR-4720-3p
hsa-miR-4804-3p hsa-miR-503-5p hsa-miR-548n hsa-miR-551b-5p hsa-miR-604 hsa-miR-615-3p hsa-miR-647 hsa-miR-649 hsa-miR-6835-3p hsa-miR-92a-3p
